microRNA: hsa-miR-127-3p
Species: Homo sapiens
Database: miRecords validated targets

Validated targets (3):
- PRDM1 (PR/SET domain 1): PMID 19530237
- BCL6 (BCL6 transcription repressor): PMID 16766263
- XBP1 (X-box binding protein 1): PMID 19530237
